Organism: Homo sapiens
Source: Harmonizome dataset GeneRIF Biological Term Annotations
Set type: biological term
Association: gene-biological term associations from literature-supported statements describing functions of genes
Measurement: association by literature curation

Genes (316):
LCMT2, YY1, PPARG, SCD5, DLG5, TP63, BUB1B, TWSG1, NAA10, NDE1, PPM1G, SUN1, KPNB1, NOXO1, LRP2, PINK1, WNT7A, CD274, MTFR1, NUDCD2, GSK3B, MYO5C, KMT2D, RAE1, AGPAT5,
MPV17, CDA, RTEL1, KIAA0319L, RAB38, NID2, MIR199A1, PKIB, MIRLET7A1, YAP1, LIN28A, MICA, TARP, SIM1, MIR199A2, KLHL6, ETS1, HUS1, PTCHD4, MIR21, KMT2A, CTNNB1, CDKN2A, HELQ, OGG1,
OXT, GLI1, TRD, MIR26A1, DCLRE1C, TRAPPC6A, ERBB4, ASCL1, SS18, ZNRF4, LATS2, AKTIP, PAFAH1B1, TLR2, ODF2, ALKBH1, NUAK2, CTTN, PSEN2, SKAP2, NOXA1, BCL2L11, GNPDA1, REG3A, EZH2,
CDC73, MITF, CDH1, NEDD8, CDKN1B, RTN3, DLG3, TACSTD2, CHEK1, ERH, SIRT1, PPP6C, SOCS4, PCNA, NAV1, MLH1, POLN, CDC25A, FZD3, KLRK1, NUDT1, HLA-G, ACSM3, IFNAR1, PDE4D,
SNIP1, PPM1D, NLRP1, KCNMA1, FTSJ1, RRP15, ARL2, NOTCH1, OGT, MUTYH, H19, FGF23, RHOA, CIITA, RPA1, MUS81, MT-CYB, PTPN22, EXOC2, TRIB1, MAP3K7, ORC4, TRIB2, RHOB, WRN,
PKIG, PLRG1, UHRF2, HOTS, LEP, MIR17, SKI, SALL4, PPP1R8, ITCH, NR5A2, IL1B, TRPV5, FNIP2, PLEKHM1, MDM4, XPC, DAB1, ARNT2, BIN1, DVL1, PTEN, CPEB2, CYP7A1, BCAS3,
RARA, RLIM, CLK2, CAV1, WNT1, MTA1, DARS2, MDM2, SHH, RORA, MIR98, HDAC4, TP73, BET1L, CYP1A1, ACP5, THA1P, VPS33B, FOXO3, NKD1, RAB32, PDGFRB, FEM1C, RNF4, RHAG,
ID2, RTN4RL2, DTX1, CD207, MIR31, TWIST1, RUSF1, DPCD, RXRA, MIR425, MIR335, SIAH1, KMT2E, PLPP2, RAD23A, MSH2, ICAM4, SLAMF1, IDO1, TRPM6, GTPBP3, LRPPRC, MAP2K7, IMPACT, DNMT3A,
TP53, CRB2, ZFPM2, MUC5AC, RNF6, SURF1, ATF6, CDKN1A, MCM10, ATM, IDE, TMSB15A, DIRAS3, PLXNB1, SEMA4D, RBPJ, POLR2M, TGFB1, RNF13, CEL, PER1, HIF1A, IFRD1, BMP8B, VPS54,
NFKB1, SCRIB, MIR155, ESRRB, UBXN11, SIRT2, DNAJB11, MC4R, ORC6, DNAJB1, MTO1, MED29, TSSK3, CAMK2N2, CDK2, PSEN1, RUNX2, TRPV6, ALKBH8, HMOX1, MIR101-1, ALKBH7, RHCG, ATOH1, PITPNM1,
NOC3L, PTCH1, MIR214, NPRL2, AKR1B1, KMT2C, MLLT3, GON4L, EZR, MIR29A, AGTRAP, KDM5C, HR, PDE4B, EGLN2, SYNGR3, ATF4, DYNLL1, MMP1, PPAN, TERC, CERKL, TAGLN2, IL16, SRXN1,
TRIB3, MTOR, BTRC, MCL1, BMP4, PSKH2, SCO2, MSH6, MLLT1, AGR2, IHH, RHBG, CCND1, EGFR, FRMD6, DNMT3L, KMT2B, IWS1, SMAD4, ANKH, TOB1, MIR145, C12orf42, TOLLIP, EXO5,
NDEL1, MAMDC4, ORC3, SCARB2, LDB1, HPS4, AKT1, ATP11B, TLR3, SKIL, RAD54B, TRIM59, RHEB, ZDBF2, CBX4, MCM2

Set: homolog
